Organism: Canis lupus familiaris
Source: Gene Ontology annotations
Aspect: molecular function
Evidence codes: IEA electronic annotation

Genes annotated directly (2):
- CBS (cystathionine beta-synthase): enables, IEA
- CYB5R3 (cytochrome b5 reductase 3): contributes to, IEA

GO term: nitrite reductase (NO-forming) activity
Catalysis of the reaction: nitric oxide + Fe(III)-[cytochrome c] + H2O = Fe(II)-[cytochrome c] + nitrite + 2 H+.
Identifier: GO:0050421
Synonyms: NO-forming nitrite reductase (cytochrome) activity; NO-forming nitrite reductase activity
Parent terms: is a oxidoreductase activity, acting on other nitrogenous compounds as donors, cytochrome as acceptor; is a nitrite reductase activity
